# PMC7386311-mmc3.xlsx-VENN UP-85 Common Elements In icSARS And H1N1

Organism: Homo sapiens
Source: Enrichr library Rummagene signatures
Set type: gene sets mined from supplementary tables of open-access papers
Resource: https://rummagene.com/

Labelled up (63):
- AGER (advanced glycosylation end-product specific receptor)
- ANGPT2 (angiopoietin 2)
- ARHGAP30 (Rho GTPase activating protein 30)
- ATXN7 (ataxin 7)
- BHLHE40 (basic helix-loop-helix family member e40)
- BMP5 (bone morphogenetic protein 5)
- CALCA (calcitonin related polypeptide alpha)
- CALHM5 (calcium homeostasis modulator family member 5)
- CAPN3 (calpain 3)
- CPT1B (carnitine palmitoyltransferase 1B)
- CPZ (carboxypeptidase Z)
- CREB5 (cAMP responsive element binding protein 5)
- DDC (dopa decarboxylase)
- DIO3 (iodothyronine deiodinase 3)
- DIP2B (DIP2 acetate--CoA ligase B (putative))
- DLG4 (discs large MAGUK scaffold protein 4)
- EMP3 (epithelial membrane protein 3 (MAM blood group))
- FGF18 (fibroblast growth factor 18)
- GPR157 (G protein-coupled receptor 157)
- HCAR2 (hydroxycarboxylic acid receptor 2)
- HCAR3 (hydroxycarboxylic acid receptor 3)
- HERC6 (HECT and RLD domain containing E3 ubiquitin protein ligase family member 6)
- HLA-DRA (major histocompatibility complex, class II, DR alpha)
- HSF4 (heat shock transcription factor 4)
- IFFO1 (intermediate filament family orphan 1)
- IFNLR1 (interferon lambda receptor 1)
- IL3RA (interleukin 3 receptor subunit alpha)
- KIF13A (kinesin family member 13A)
- LAYN (layilin)
- LIMD2 (LIM domain containing 2)
- LRRFIP1 (LRR binding FLII interacting protein 1)
- MACF1 (microtubule actin crosslinking factor 1)
- METTL21A (methyltransferase 21A, HSPA lysine)
- MMP7 (matrix metallopeptidase 7)
- MROH1 (maestro heat like repeat family member 1)
- MTHFD1L (methylenetetrahydrofolate dehydrogenase (NADP+ dependent) 1 like)
- MUCL3 (mucin like 3)
- NHLRC3 (NHL repeat containing 3)
- NPB (neuropeptide B)
- NSUN5 (NOP2/Sun RNA methyltransferase 5)
- NSUN5P2 (NSUN5 pseudogene 2)
- NXF3 (nuclear RNA export factor 3)
- PCDH12 (protocadherin 12)
- PGGHG (protein-glucosylgalactosylhydroxylysine glucosidase)
- PGK1 (phosphoglycerate kinase 1)
- PHF20 (PHD finger protein 20)
- POLB (DNA polymerase beta)
- POU5F1 (POU class 5 homeobox 1)
- POU5F1B (POU class 5 homeobox 1B)
- PVRIG (PVR related immunoglobulin domain containing)
- RASSF8 (Ras association domain family member 8)
- RBM3 (RNA binding motif protein 3)
- RIPOR2 (RHO family interacting cell polarization regulator 2)
- ROBO3 (roundabout guidance receptor 3)
- SF1 (splicing factor 1)
- SPTBN5 (spectrin beta, non-erythrocytic 5)
- SSH1 (slingshot protein phosphatase 1)
- SSTR2 (somatostatin receptor 2)
- TGIF1 (TGFB induced factor homeobox 1)
- TNFRSF14 (TNF receptor superfamily member 14)
- TYMP (thymidine phosphorylase)
- ZFPM2 (zinc finger protein, FOG family member 2)
- ZSWIM8 (zinc finger SWIM-type containing 8)

Study: PMC7386311
